Organism: Caenorhabditis elegans
Source: Gene Ontology annotations
Aspect: molecular function
Evidence codes: IBA biological aspect of ancestor; IEA electronic annotation; ISS sequence or structural similarity; NAS non-traceable author statement

Genes annotated directly (11):
- gas-1: contributes to, IBA | enables, IEA
- ND1: enables, NAS PMID:1551572; IEA; ISS
- ND2: enables, NAS PMID:1551572; IEA
- ND3: enables, NAS PMID:1551572; IEA; IBA
- ND4: enables, NAS PMID:1551572; IEA
- ND5: enables, NAS PMID:1551572; IEA
- ND6: enables, NAS PMID:1551572; IEA
- ndfl-4: enables, NAS PMID:1551572; IEA
- nduf-2.2 (Complex I-49kD): contributes to, IBA
- nduf-7: enables, IEA; IBA
- ndus-8: enables, IEA; ISS

Genes annotated directly: enables, IEA (4):
nduv-2, nuo-1, nuo-2, nuo-5

GO term: NADH dehydrogenase (ubiquinone) activity
Catalysis of the reaction: NADH + ubiquinone + 5 H+(in) = NAD+ + ubiquinol + 4 H+(out).
Identifier: GO:0008137
Synonyms: ubiquinone reductase activity
Parent terms: is a NADH dehydrogenase activity; is a electron transfer activity; is a proton transmembrane transporter activity; is a oxidoreduction-driven active transmembrane transporter activity; is a oxidoreductase activity, acting on NAD(P)H, quinone or similar compound as acceptor; is a active monoatomic ion transmembrane transporter activity
